protein serine/threonine phosphatase activity (GO:0004722)
Drosophila melanogaster, FlyEnrichr library GO Molecular Function 2018

Set type: genes annotated to a Gene Ontology molecular function

Genes (52):
- alph (alphabet)
- CanA-14F (Calcineurin A at 14F)
- CanA1 (Calcineurin A1)
- Cdc14 (Cell division cycle 14)
- CG10376 (uncharacterized protein)
- CG10417 (uncharacterized protein)
- CG11597 (uncharacterized protein)
- CG12078 (uncharacterized protein)
- CG12091 (uncharacterized protein)
- CG15035 (uncharacterized protein)
- CG17598 (uncharacterized protein)
- CG17746 (uncharacterized protein)
- CG34183 (uncharacterized protein)
- CG3632 (uncharacterized protein)
- CG7115 (uncharacterized protein)
- CG8584 (uncharacterized protein)
- Cib2 (Calcium and integrin binding family member 2)
- Dd (Dullard)
- Fcp1 (TFIIF-interacting CTD phosphatase)
- fig (fos intronic gene)
- flw (flapwing)
- hzg (herzog)
- mts (microtubule star)
- Nil (Nilkantha)
- Pdp (Pyruvate dehydrogenase phosphatase)
- Pgam5 (Phosphoglycerate mutase 5)
- Phlpp (PH domain leucine-rich repeat protein phosphatase)
- Pp1-13C (Protein phosphatase 1 at 13C)
- Pp1-87B (Protein phosphatase 1 at 87B)
- Pp1-Y1 (Protein phosphatase 1, Y-linked 1)
- Pp1-Y2 (Protein phosphatase 1, Y-linked 2)
- Pp1alpha-96A (Protein phosphatase 1alpha at 96A)
- Pp2A-29B (Protein phosphatase 2A at 29B)
- Pp2B-14D (Protein phosphatase 2B at 14D)
- Pp2C1 (Protein phosphatase 2C)
- Pp4-19C (Protein phosphatase 19C)
- PpD3 (Protein phosphatase D3)
- PpD5 (Protein phosphatase D5)
- PpD6 (Protein phosphatase D6)
- Ppm1 (Ppm1)
- PpN58A (Protein phosphatase N at 58A)
- PpV (Protein phosphatase V)
- PpY-55A (Protein phosphatase Y at 55A)
- Pten (Phosphatase and tensin homolog)
- rdgC (retinal degeneration C)
- Ssu72 (Ssu72 CTD phosphatase)
- Sur-8 (Sur-8)
- ttm2 (tiny tim 2)
- ttm3 (tiny tim 3)
- ttm50 (tiny tim 50)
- tws (twins)
- Ublcp1 (Ubiquitin-like domain-containing C-terminal domain phosphatase 1)
